Transcription factor: Dmrt2 (doublesex and mab-3 related transcription factor 2)
Species: Mus musculus
Database: TFLink, small- and large-scale evidence

Targets (1):
Myf5
